Organism: Saccharomyces cerevisiae S288C
Source: Gene Ontology annotations
Aspect: cellular component
Evidence codes: IBA biological aspect of ancestor; IDA direct assay; IEA electronic annotation; IGI genetic interaction; IMP mutant phenotype; IPI physical interaction

Genes annotated directly (5):
- GCD1: part of, IPI PMID:24852487; IDA PMID:8506384; IBA; IEA
- GCD2: part of, IPI PMID:24852487; IGI with GCN3 PMID:8336705; IDA PMID:8506384; IPI with GCD1 PMID:8506384; 1 more
- GCD6: part of, IPI PMID:24852487; IDA PMID:8336705; IGI with GCN3 PMID:8336705; IPI with GCN3 PMID:8336705; 7 more
- GCN3: part of, IPI PMID:24852487; IMP PMID:8099443; IDA PMID:8336705; IDA PMID:8506384; 3 more
- GCD7: part of, IPI PMID:24852487; IDA PMID:8336705; IGI with GCN3 PMID:8336705; IPI with GCN3 PMID:8336705; 7 more

GO term: eukaryotic translation initiation factor 2B complex
A multisubunit guanine nucleotide exchange factor which catalyzes the exchange of GDP bound to initiation factor eIF2 for GTP, generating active eIF2-GTP. In humans, it is composed of five subunits, alpha, beta, delta, gamma and epsilon.
Identifier: GO:0005851
Synonyms: eIF-2B; eif2B
Parent terms: is a guanyl-nucleotide exchange factor complex; part of cytoplasm
